pons (part 2 of 4)
Mus musculus, Alliance of Genome Resources curated wild-type expression

Identifier: EMAPA:17563
Parent terms: part of metencephalon basal plate
Child terms with annotated genes: pons mantle layer (714); pons marginal layer (32); pons ventricular layer (397); abducens nucleus (6); cochlear nucleus (64); facial nucleus (92); laterodorsal tegmental nucleus (5); locus coeruleus (47); nucleus of trapezoid body (16); parabrachial nucleus (15); peduncular pontine nucleus (6); pontine nucleus (82); superior olivary nucleus (28); trigeminal nucleus (84); ventral tegmental nucleus (3); median sulcus (1); nucleus incertus (5)
Aspect: anatomical structure
Further genes annotated only to more specific terms: 852

Genes expressed here, continued:
- Als2: (TS22, knock-in reporter) PMID:15686953
- Lrrtm2: (TS28, RNA in situ) PMID:12676565
- Cdc14a (CDC14 cell division cycle 14A): (TS22, RNA in situ) PMID:14681479
- Agps: (TS22, RNA in situ) PMID:14681479
- Cdh4: (TS22, RNA in situ) PMID:14681479
- Hs6st1: (TS22, RNA in situ) PMID:14681479; (TS22, RNA in situ) PMID:15499561
- Tnk2: (TS27, RNA in situ) PMID:16750431; (TS24, RNA in situ) PMID:16750431; 1 more
- Kifc5b: (TS22, RNA in situ) PMID:14681479
- Cda: (TS22, RNA in situ) PMID:14681479
- Nfix: (TS24, RNA in situ) PMID:9056636; (TS22, RNA in situ) PMID:14681479
- Cnih1: (TS22, RNA in situ) PMID:14681479
- Tnrc6a: (TS22, RNA in situ) PMID:14681479
- Acsbg1: (TS22, RNA in situ) PMID:14681479
- Cnot9: (TS28, western) PMID:21741365
- Jam2 (junction adhesion molecule 2): (TS22, RNA in situ) PMID:14681479
- Maoa: (TS22, RNA in situ) PMID:14681479
- Fam120a (family with sequence similarity 120, member A): (TS28, immunohistochemistry) PMID:18413649
- Csrp1: (TS22, RNA in situ) PMID:14681479
- Atp5mc3 (ATP synthase membrane subunit c locus 3): (TS22, RNA in situ) PMID:14681479
- Gtf2e1: (TS22, RNA in situ) PMID:14681479
- Mobp: (TS28, RNA in situ) PMID:9272636
- Sult2b1: (TS22, RNA in situ) PMID:14681479
- Cdk2: (TS22, RNA in situ) PMID:14681479
- Mki67: (TS22, RNA in situ) PMID:14681479; (TS21, immunohistochemistry) PMID:27176894
- Syp: (TS28, western) PMID:34799629
- Htr1a: (TS20, RNA in situ) PMID:18499474
- Thra: (TS22, RNA in situ) PMID:14681479
- Runx1t1 (RUNX1 translocation partner 1): (TS22, RNA in situ) PMID:14681479
- Cerk: (TS22, RNA in situ) PMID:14681479
- Enah: (TS27, western) PMID:10069337; (TS28, western) PMID:10069337
- Ccna2: (TS22, RNA in situ) PMID:14681479
- Nav1: (TS26, RNA in situ) PMID:15797708; (TS22, RNA in situ) PMID:15797708; 1 more
- Slc22a17: (TS22, RNA in situ) PMID:14681479
- Eno2: (TS22, RNA in situ) PMID:17626619; (TS22, RNA in situ) PMID:14681479
- Abcg4: (TS22, RNA in situ) PMID:14681479
- Igfbpl1: (TS26, RNA in situ) PMID:17175204; (TS22, RNA in situ) PMID:14681479; 2 more
- Fgf5: (TS22, RNA in situ) PMID:14681479; (TS22, RNA in situ) PMID:16123981
- Kcna1: (TS25, RNA in situ) PMID:9671659; (TS22, immunohistochemistry) PMID:9671659; 1 more
- Pcca: (TS22, RNA in situ) PMID:14681479
- Prkd3: (TS22, RNA in situ) PMID:14681479; (TS24, immunohistochemistry) PMID:18439271
- Cacna1a: (TS28, northern) PMID:9060410
- Rapgef5: (TS20, RNA in situ) PMID:14643017
- Elovl5: (TS22, RNA in situ) PMID:14681479
- Map2: (TS22, immunohistochemistry) PMID:22101279; (TS26, immunohistochemistry) PMID:22101279
- Hsd17b12: (TS22, RNA in situ) PMID:14681479
- Slc5a7: (TS23, RNA in situ) PMID:21267068
- Pfkl: (TS22, RNA in situ) PMID:17626619; (TS22, RNA in situ) PMID:14681479
- Sfn: (TS22, RNA in situ) PMID:14681479
- Rara: (TS21, RNA in situ) PMID:10842077; (TS22, RNA in situ) PMID:14681479
- Hk3: (TS22, RNA in situ) PMID:17626619
- Irx2: (TS22, RNA in situ) PMID:14681479
- Dtd1: (TS22, RNA in situ) PMID:14681479
- Gtf3c2 (general transcription factor IIIC, polypeptide 2, beta): (TS22, RNA in situ) PMID:14681479
- Wnt8a: (TS22, RNA in situ) PMID:14681479
- Rdh13: (TS22, RNA in situ) PMID:14681479
- Cnot10: (TS28, western) PMID:21741365
- Gls: (TS22, RNA in situ) PMID:14681479
- Wnt7a: (TS22, RNA in situ) PMID:17953485; (TS22, RNA in situ) PMID:14681479
- Gnao1 (guanine nucleotide binding protein, alpha O): (TS22, RNA in situ) PMID:14681479
- Hand1: (TS22, RNA in situ) PMID:14681479
- Gars1: (TS22, RNA in situ) PMID:14681479
- Adar: (TS22, RNA in situ) PMID:14681479
- Cox5a (cytochrome c oxidase subunit 5A): (TS22, RNA in situ) PMID:14681479
- Slc30a1: (TS22, RNA in situ) PMID:14681479
- Pex14: (TS22, RNA in situ) PMID:14681479
- Foxd4: (TS23, RNA in situ) PMID:21267068
- Idh1: (TS22, RNA in situ) PMID:14681479
- Bnip3l: (TS22, RNA in situ) PMID:14681479
- Aldoa: (TS22, RNA in situ) PMID:17626619; (TS22, RNA in situ) PMID:14681479
- Plxnc1: (TS22, RNA in situ) PMID:14681479; (TS22, RNA in situ) PMID:17953485
- Synj1: (TS22, RNA in situ) PMID:14681479
- Btf3l4: (TS22, RNA in situ) PMID:14681479
- Cyp26b1: (TS22, RNA in situ) PMID:11744378; (TS22, RNA in situ) PMID:14681479
- Scd2: (TS22, RNA in situ) PMID:14681479
- Uqcrc1: (TS22, RNA in situ) PMID:14681479
- Hes3: (TS22, RNA in situ) PMID:14681479
- Mtmr6: (TS22, RNA in situ) PMID:14681479
- Dars1: (TS22, RNA in situ) PMID:14681479
- Nf2 (neurofibromin 2): (TS22, RNA in situ) PMID:14681479
- Msx2: (TS20, RNA in situ) PMID:8887328
- Cdh11: (TS22, RNA in situ) PMID:14681479
- Arg2: (TS22, RNA in situ) PMID:14681479
- Slc6a17: (TS22, RNA in situ) PMID:14681479; (TS23, RNA in situ) PMID:21267068
- Kifc2: (TS22, RNA in situ) PMID:14681479
- Notch3: (TS22, RNA in situ) PMID:14681479
- Csl: (TS22, RNA in situ) PMID:14681479; (TS22, RNA in situ) PMID:17626619
- Nfrkb: (TS22, RNA in situ) PMID:14681479
- Esco2: (TS22, RNA in situ) PMID:14681479
- Vps26c: (TS22, RNA in situ) PMID:14681479
- Kcnip3: (TS28, RT-PCR) PMID:16112838
- Atp6v0b: (TS22, RNA in situ) PMID:14681479
- Ppox: (TS22, RNA in situ) PMID:14681479
- Arx: (TS27, RT-PCR) PMID:31691806; (TS22, RNA in situ) PMID:14681479; 2 more
- Lsamp: (TS22, RNA in situ) PMID:14681479; (TS28, RNA in situ) PMID:9221918
- Bmp4: (TS22, RNA in situ) PMID:14681479
- Pbk: (TS22, RNA in situ) PMID:14681479
- Pde4a (phosphodiesterase 4A, cAMP specific): (TS22, RNA in situ) PMID:14681479
- Znrd2: (TS24, RNA in situ) PMID:10512749
- Jarid2: (TS22, RNA in situ) PMID:14681479
- Arf3: (TS22, RNA in situ) PMID:14681479
- Fdps (farnesyl diphosphate synthetase): (TS22, RNA in situ) PMID:14681479
- Myb: (TS22, RNA in situ) PMID:14681479
- Col6a1: (TS22, RNA in situ) PMID:14681479
- Mapk8ip3: (TS28, western) PMID:10629060
- Lcat: (TS22, RNA in situ) PMID:14681479
- Sat1: (TS22, RNA in situ) PMID:14681479
- Ide: (TS22, RNA in situ) PMID:14681479
- Fhl1: (TS22, RNA in situ) PMID:14681479
- Rbm4: (TS22, RNA in situ) PMID:14681479
- Cacna2d2: (TS21, RNA in situ) PMID:15331424
- Cfap410: (TS22, RNA in situ) PMID:14681479
- Nuak1: (TS20, knock-in reporter) PMID:16715502
- Fktn: (TS27, RNA in situ) PMID:12408965; (TS24, immunohistochemistry) PMID:15351499
- Acadvl (acyl-Coenzyme A dehydrogenase, very long chain): (TS22, RNA in situ) PMID:14681479
- Dnajc16: (TS22, RNA in situ) PMID:14681479
- Uncx: (TS22, RNA in situ) PMID:14681479
- Septin5: (TS22, RNA in situ) PMID:14681479
- Gldc: (TS22, RNA in situ) PMID:14681479
- Ddost: (TS22, RNA in situ) PMID:14681479
- Mageh1 (MAGE family member H1): (TS22, RNA in situ) PMID:14681479
- Ass1: (TS22, RNA in situ) PMID:14681479
- Pcp4: (TS22, RNA in situ) PMID:14681479
- Auts2: (TS22, RNA in situ) PMID:19948250; (TS22, RNA in situ) PMID:14681479
- Fam89b (family with sequence similarity 89, member B): (TS24, RNA in situ) PMID:10512749
- Ube3c: (TS22, RNA in situ) PMID:14681479
- Cdipt: (TS22, RNA in situ) PMID:14681479
- Ywhag: (TS22, RNA in situ) PMID:14681479
- Slc9a6: (TS23, RNA in situ) PMID:21267068
- Polr3k: (TS22, RNA in situ) PMID:14681479
- Haghl: (TS22, RNA in situ) PMID:14681479
- Amer1: (TS22, RNA in situ) PMID:20503382
- Otp: (TS22, RNA in situ) PMID:14681479; (TS20, RNA in situ) PMID:7913821; 1 more
- Aatf: (TS22, RNA in situ) PMID:14681479
- Rnaset2a: (TS22, RNA in situ) PMID:14681479
- Plcz1: (TS22, RNA in situ) PMID:14681479
- Fasn: (TS22, RNA in situ) PMID:14681479
- Acot2: (TS22, RNA in situ) PMID:14681479
- Agpat5: (TS22, RNA in situ) PMID:14681479
- Echs1: (TS22, RNA in situ) PMID:14681479
- Dscam: (TS20, RNA in situ) PMID:9426258
- Crat: (TS22, RNA in situ) PMID:14681479
- Dact1: (TS22, RNA in situ) PMID:16881060; (TS28, knock-in reporter) PMID:24681206
- Acsl1: (TS22, RNA in situ) PMID:14681479
- Cyp2j9 (cytochrome P450, family 2, subfamily j, polypeptide 9): (TS22, RNA in situ) PMID:14681479
- Chdh: (TS22, RNA in situ) PMID:14681479
- Mecom: (TS22, RNA in situ) PMID:14681479
- Mis18a: (TS22, RNA in situ) PMID:14681479
- Suox: (TS22, RNA in situ) PMID:14681479
- Nudt2: (TS22, RNA in situ) PMID:14681479
- Map2k4: (TS22, RNA in situ) PMID:14681479
- Mgst3: (TS22, RNA in situ) PMID:14681479
- Ets1: (TS22, RNA in situ) PMID:14681479
- Cep164: (TS27, knock-in reporter) PMID:31990917; (TS20, knock-in reporter) PMID:31990917; 1 more
- Lss: (TS22, RNA in situ) PMID:14681479
- Kifc1: (TS22, RNA in situ) PMID:14681479
- Negr1: (TS22, RNA in situ) PMID:14681479
- Slc7a4: (TS22, RNA in situ) PMID:14681479; (TS23, RNA in situ) PMID:21267068
- Elmo3 (engulfment and cell motility 3): (TS25, RNA in situ) PMID:31521773; (TS28, RNA in situ) PMID:31521773
- Pcbp3: (TS22, RNA in situ) PMID:14681479
- Sox11: (TS22, RNA in situ) PMID:14681479
- Fth1: (TS22, RNA in situ) PMID:14681479
- Hspb8: (TS22, RNA in situ) PMID:14681479
- Pdk3: (TS22, RNA in situ) PMID:14681479
- Ndufs1: (TS22, RNA in situ) PMID:14681479
- Cln5: (TS26, immunohistochemistry) PMID:25303899; (TS28, immunohistochemistry) PMID:27508227
- Mc4r: (TS22, RNA in situ) PMID:14681479
- S100b: (TS24, immunohistochemistry) PMID:19679874; (TS22, RNA in situ) PMID:14681479
- Elmo2: (TS28, RNA in situ) PMID:31521773; (TS25, RNA in situ) PMID:31521773
- Ca12: (TS22, RNA in situ) PMID:14681479
- Cyp17a1: (TS26, immunohistochemistry) PMID:7588260; (TS24, immunohistochemistry) PMID:7588260
- Rnaset2b: (TS22, RNA in situ) PMID:14681479
- Pcyt2: (TS22, RNA in situ) PMID:14681479
- Cdk11b (cyclin dependent kinase 11B): (TS22, RNA in situ) PMID:14681479
- Prune1: (TS27, RNA in situ) PMID:17033939
- Dpf1: (TS22, RNA in situ) PMID:14681479
- Lypd1: (TS23, RNA in situ) PMID:21267068
- Ndst4: (TS22, RNA in situ) PMID:14681479
- Suclg1: (TS22, RNA in situ) PMID:17626619; (TS22, RNA in situ) PMID:14681479
- Tub: (TS20, RNA in situ) PMID:9700199; (TS24, RNA in situ) PMID:9700199
- Chat: (TS28, knock-in reporter) PMID:25071457; (TS22, RNA in situ) PMID:14681479
- Actr10: (TS22, RNA in situ) PMID:14681479
- Ndrg2 (N-myc downstream regulated gene 2): (TS22, RNA in situ) PMID:14681479; (TS28, immunohistochemistry) PMID:16520977
- Ldha: (TS22, RNA in situ) PMID:14681479
- Pld1: (TS22, RNA in situ) PMID:14681479
- Ifit2: (TS22, RNA in situ) PMID:14681479
- Cdk5r1: (TS23, RNA in situ) PMID:8090221; (TS22, RNA in situ) PMID:14681479
- Gpx8: (TS22, RNA in situ) PMID:14681479
- Slc29a4 (solute carrier family 29 (nucleoside transporters), member 4): (TS28, RT-PCR) PMID:17408864
- Plcb4: (TS22, RNA in situ) PMID:14681479
- Gtf2ird1: (TS27, immunohistochemistry) PMID:12971990; (TS28, immunohistochemistry) PMID:12971990; 4 more
- Tars3 (threonyl-tRNA synthetase 3): (TS22, RNA in situ) PMID:14681479
- Tfdp1: (TS21, RNA in situ) PMID:9376316
- Gss: (TS22, RNA in situ) PMID:14681479
- Trib2: (TS22, RNA in situ) PMID:14681479
- Evl: (TS28, western) PMID:10069337; (TS27, western) PMID:10069337
- Polr1e: (TS22, RNA in situ) PMID:14681479
- Bmi1: (TS22, RNA in situ) PMID:14681479
- Gad2: (TS22, RNA in situ) PMID:17953485; (TS22, RNA in situ) PMID:14681479
- Foxm1: (TS22, RNA in situ) PMID:14681479
- Lhx9: (TS22, RNA in situ) PMID:14681479; (TS22, RNA in situ) PMID:17953485
- Coxfa4: (TS22, RNA in situ) PMID:14681479
- Tgfbr1 (transforming growth factor, beta receptor I): (TS22, RNA in situ) PMID:14681479
- Lrp5 (low density lipoprotein receptor-related protein 5): (TS22, RNA in situ) PMID:17953485; (TS22, RNA in situ) PMID:14681479
- Sdhd: (TS22, RNA in situ) PMID:17626619; (TS22, RNA in situ) PMID:14681479
- Cryzl1: (TS22, RNA in situ) PMID:14681479
- Cdh3: (TS28, RNA in situ) PMID:17278136
- Wnt2b: (TS22, RNA in situ) PMID:17953485; (TS22, RNA in situ) PMID:14681479
- Hk2: (TS22, RNA in situ) PMID:17626619; (TS22, RNA in situ) PMID:14681479
- Aco1: (TS22, RNA in situ) PMID:17626619; (TS22, RNA in situ) PMID:14681479
- Hnf4a: (TS22, RNA in situ) PMID:14681479
- Onecut3: (TS22, RNA in situ) PMID:14681479
- Wnt5b: (TS22, RNA in situ) PMID:14681479
- Galnt13: (TS22, RNA in situ) PMID:14681479
- Ctnnb1 (catenin beta 1): (TS22, RNA in situ) PMID:14681479
- Ppcdc: (TS22, RNA in situ) PMID:14681479
- Etfdh: (TS22, RNA in situ) PMID:14681479
- Tmlhe: (TS20, RNA in situ) PMID:17408883
- Atp6v1e1: (TS22, RNA in situ) PMID:14681479
- Ldb3: (TS22, RNA in situ) PMID:14681479
- Zfp358: (TS22, RNA in situ) PMID:14681479
- Ifngr2: (TS22, RNA in situ) PMID:14681479
- Ctps2: (TS22, RNA in situ) PMID:14681479
- Plxdc2: (TS23, knock-in reporter) PMID:17280871
- Hmgn1: (TS22, RNA in situ) PMID:14681479
- Acss2: (TS22, RNA in situ) PMID:14681479
- Rtn4: (TS28, RT-PCR) PMID:22860215; (TS23, RT-PCR) PMID:22860215; 2 more
- Mycn: (TS22, RNA in situ) PMID:21448975
- Ak3: (TS22, RNA in situ) PMID:14681479
- Six5: (TS22, RNA in situ) PMID:14681479
- Sgsm1 (small G protein signaling modulator 1): (TS28, RT-PCR) PMID:18784308
- Prickle2: (TS28, RT-PCR) PMID:17868671
- Akt1: (TS22, RNA in situ) PMID:9620559
- Mthfd1: (TS22, RNA in situ) PMID:14681479
- St6galnac5: (TS22, RNA in situ) PMID:14681479
- Galnt17: (TS22, RNA in situ) PMID:14681479
- Pvalb: (TS22, RNA in situ) PMID:14681479; (TS28, knock-in reporter) PMID:25071457
- Lgi3: (TS23, RT-PCR) PMID:16545924; (TS28, RNA in situ) PMID:16545924; 2 more
- Cpxm1: (TS22, RNA in situ) PMID:14681479
- Pde1a: (TS22, RNA in situ) PMID:14681479
- Ptprd: (TS22, RNA in situ) PMID:14681479
- Rrm1: (TS22, RNA in situ) PMID:14681479
- Npc1: (TS28, RNA in situ) PMID:10936208
- Smpd3: (TS22, RNA in situ) PMID:14681479
- Acaa2: (TS22, RNA in situ) PMID:14681479
- Wnt10a: (TS28, northern) PMID:8875992
- Paxbp1: (TS22, RNA in situ) PMID:14681479
- Six3: (TS27, RT-PCR) PMID:15973738; (TS28, RT-PCR) PMID:15973738
- Adarb2: (TS22, RNA in situ) PMID:14681479
- Npepps (aminopeptidase puromycin sensitive): (TS22, RNA in situ) PMID:14681479
- Aco2: (TS22, RNA in situ) PMID:14681479; (TS22, RNA in situ) PMID:17626619
- Ntrk3: (TS25, RNA in situ) PMID:8223273; (TS22, RNA in situ) PMID:14681479; 2 more
- Ankk1: (TS28, western) PMID:19853839
- Skor1: (TS22, RNA in situ) PMID:17292623; (TS24, RNA in situ) PMID:17292623; 1 more
- Tkt: (TS22, RNA in situ) PMID:14681479
- Kif11: (TS22, RNA in situ) PMID:14681479
- Mthfsl: (TS22, RNA in situ) PMID:14681479
- Cnot7: (TS28, western) PMID:21741365
- Pld2: (TS22, RNA in situ) PMID:14681479
- Ube3b: (TS22, RNA in situ) PMID:14681479
- Gja1: (TS22, RNA in situ) PMID:14681479
- Hs3st3a1: (TS22, RNA in situ) PMID:14681479
- Naa25: (TS26, immunohistochemistry) PMID:22101279; (TS22, immunohistochemistry) PMID:22101279
- Dclk2: (TS22, RNA in situ) PMID:14681479
- Slc38a1: (TS23, RNA in situ) PMID:21267068
- Gpr50: (TS23, RT-PCR) PMID:22860215; (TS28, RT-PCR) PMID:22860215; 1 more
- Syt1: (TS22, RNA in situ) PMID:14681479
- Pcdhg: (TS22, RNA in situ) PMID:14681479
- Plcxd2: (TS22, RNA in situ) PMID:14681479
- Mgat5: (TS22, RNA in situ) PMID:14681479
- Slc4a4: (TS23, RNA in situ) PMID:21267068
- Phgdh (3-phosphoglycerate dehydrogenase): (TS22, RNA in situ) PMID:14681479
- Ntn3: (TS22, immunohistochemistry) PMID:11231084
- Kitl: (TS22, RNA in situ) PMID:14681479
- Sdhc: (TS22, RNA in situ) PMID:14681479; (TS22, RNA in situ) PMID:17626619
- Irx1: (TS22, RNA in situ) PMID:14681479
- Trp53bp2: (TS22, RNA in situ) PMID:14681479
- Prdx2: (TS22, RNA in situ) PMID:14681479
- Hsd3b4 (hydroxy-delta-5-steroid dehydrogenase, 3 beta- and steroid delta-isomerase 4): (TS22, RNA in situ) PMID:14681479
- Irx4: (TS22, RNA in situ) PMID:14681479
- Slc5a3: (TS22, RNA in situ) PMID:14681479
- Fgfr2: (TS22, RNA in situ) PMID:16123981; (TS22, RNA in situ) PMID:14681479
- Crhr2: (TS28, RT-PCR) PMID:15514029
- Fzd3: (TS22, RNA in situ) PMID:14681479
- Tacr3: (TS22, RNA in situ) PMID:14681479
- Gpi1: (TS22, RNA in situ) PMID:14681479; (TS22, RNA in situ) PMID:17626619
- Birc5: (TS22, RNA in situ) PMID:14681479
- Stk25 (serine/threonine kinase 25 (yeast)): (TS22, RNA in situ) PMID:14681479
- Cdh13: (TS22, RNA in situ) PMID:17953485; (TS22, RNA in situ) PMID:14681479
- Ttyh1: (TS22, RNA in situ) PMID:17953485; (TS22, RNA in situ) PMID:14681479
- Lmx1b: (TS22, RNA in situ) PMID:14681479
- St8sia1: (TS22, RNA in situ) PMID:14681479
- Rrm2: (TS22, RNA in situ) PMID:14681479
- Rasgrf1: (TS22, RNA in situ) PMID:17953485; (TS22, RNA in situ) PMID:14681479
- Rorb: (TS22, RNA in situ) PMID:14681479; (TS22, RNA in situ) PMID:17953485
- Dusp1: (TS22, RNA in situ) PMID:14681479
- Cdkn1a (cyclin dependent kinase inhibitor 1A): (TS22, RNA in situ) PMID:14681479
- Ankfn1: (TS28, knock-in reporter)
- Serpinf1: (TS22, RNA in situ) PMID:14681479
- Abcg1: (TS22, RNA in situ) PMID:14681479
- Gusb: (TS22, RNA in situ) PMID:14681479
- Islr2: (TS22, RNA in situ) PMID:14681479
- Itln1: (TS28, immunohistochemistry) PMID:15222482
- Fgf11: (TS22, RNA in situ) PMID:14681479
- Mllt1: (TS24, RNA in situ) PMID:19000783
- Grm3: (TS22, RNA in situ) PMID:17953485; (TS22, RNA in situ) PMID:14681479
- H2bc4: (TS22, RNA in situ) PMID:14681479
- Nmnat2 (nicotinamide nucleotide adenylyltransferase 2): (TS22, RNA in situ) PMID:14681479
- Lmo2: (TS22, RNA in situ) PMID:14681479
- Clstn1: (TS26, RNA in situ) PMID:11161476
- Reln: (TS25, RNA in situ) PMID:9182958; (TS20, RNA in situ) PMID:9337136; 1 more
- Tle5: (TS22, RNA in situ) PMID:14681479
- Tafa1: (TS28, RT-PCR) PMID:32123192; (TS28, western) PMID:32123192
- Cdk5: (TS23, RNA in situ) PMID:8090221; (TS22, RNA in situ) PMID:14681479
- Hmx3: (TS22, RNA in situ) PMID:8541222
- Gsx1: (TS21, RNA in situ) PMID:8589431; (TS22, RNA in situ) PMID:14681479
- Plagl1: (TS26, RNA in situ) PMID:11578877
- Pigp: (TS22, RNA in situ) PMID:14681479
- Kif17 (kinesin family member 17): (TS28, western) PMID:10846156
- Gfpt1: (TS22, RNA in situ) PMID:14681479
- Pygl: (TS22, RNA in situ) PMID:14681479
- Pank4: (TS22, RNA in situ) PMID:14681479
- Nr2f6: (TS22, RNA in situ) PMID:14681479
- Yars1: (TS22, RNA in situ) PMID:14681479
- Got1: (TS22, RNA in situ) PMID:14681479
- Cnih2: (TS22, RNA in situ) PMID:14681479
- Rxrg: (TS22, RNA in situ) PMID:14681479
- Ech1: (TS22, RNA in situ) PMID:14681479
- Lpl: (TS22, RNA in situ) PMID:14681479
- Elovl2: (TS22, RNA in situ) PMID:14681479
- Pold3: (TS22, RNA in situ) PMID:14681479
- Idh2: (TS22, RNA in situ) PMID:17626619; (TS22, RNA in situ) PMID:14681479
- Dmd (dystrophin, muscular dystrophy): (TS21, RNA in situ) PMID:1429837
- Apba2: (TS22, RNA in situ) PMID:14681479
- Nek6: (TS22, RNA in situ) PMID:14681479
- Msx3: (TS20, RNA in situ) PMID:8887328; (TS22, RNA in situ) PMID:8887328
- Mboat7: (TS22, RNA in situ) PMID:14681479
- Atp1b1: (TS22, RNA in situ) PMID:14681479; (TS23, RNA in situ) PMID:21267068
- Psat1: (TS22, RNA in situ) PMID:14681479
- Alk: (TS23, immunohistochemistry) PMID:16458083; (TS22, immunohistochemistry) PMID:16458083; 6 more
- Postn: (TS20, immunohistochemistry) PMID:18040074; (TS21, immunohistochemistry) PMID:18040074
- Ppp2ca: (TS22, RNA in situ) PMID:14681479
- Erbb4: (TS23, RNA in situ) PMID:9342050; (TS26, RNA in situ) PMID:9342050; 1 more
- G3bp1: (TS22, RNA in situ) PMID:14681479
- Zeb1: (TS20, immunohistochemistry) PMID:14643678; (TS22, immunohistochemistry) PMID:14643678
- Prkcz: (TS22, RNA in situ) PMID:14681479
- Pde4dip (phosphodiesterase 4D interacting protein (myomegalin)): (TS22, RNA in situ) PMID:14681479
- Myt1l: (TS20, RNA in situ) PMID:24214099; (TS21, RNA in situ) PMID:24214099; 1 more
- Plp1: (TS22, RNA in situ) PMID:9373029; (TS22, RNA in situ) PMID:7869079; 2 more
- Syt7: (TS22, RNA in situ) PMID:14681479
- Ptprm (protein tyrosine phosphatase receptor type M): (TS22, RNA in situ) PMID:14681479; (TS22, RNA in situ) PMID:9510027
- Pcx: (TS22, RNA in situ) PMID:14681479
- Fgf18: (TS22, RNA in situ) PMID:16123981; (TS22, RNA in situ) PMID:14681479
- Asl: (TS22, RNA in situ) PMID:14681479
- Aldh4a1: (TS22, RNA in situ) PMID:14681479
- Acss1: (TS22, RNA in situ) PMID:14681479
- Farsa: (TS22, RNA in situ) PMID:14681479
- Trp53inp2: (TS21, RNA in situ) PMID:17238154
- Sema5a (sema domain, seven thrombospondin repeats (type 1 and type 1-like), transmembrane domain (TM) and short cytoplasmic domain, (semaphorin) 5A): (TS22, RNA in situ) PMID:14681479
- Rps6ka2: (TS22, RNA in situ) PMID:14681479
- Dusp14: (TS22, RNA in situ) PMID:14681479
- Abat: (TS22, RNA in situ) PMID:14681479
- Wif1: (TS24, RNA in situ) PMID:18586116; (TS20, RNA in situ) PMID:18586116; 1 more
- Nudt21: (TS22, RNA in situ) PMID:14681479
- D16Ertd472e: (TS22, RNA in situ) PMID:14681479
- Pfkm: (TS22, RNA in situ) PMID:17626619; (TS22, RNA in situ) PMID:14681479
- Me1: (TS22, RNA in situ) PMID:14681479
- Slc31a1: (TS22, RNA in situ) PMID:14681479
- Nos3: (TS22, RNA in situ) PMID:14681479
- Shh: (TS22, RNA in situ) PMID:14681479
- Hip1r: (TS28, RNA in situ) PMID:24712472; (TS25, RNA in situ) PMID:24712472; 2 more
- Pax2: (TS26, RNA in situ) PMID:21945624
- Acot7: (TS22, RNA in situ) PMID:14681479
- Sgk3 (serum/glucocorticoid regulated kinase 3): (TS22, RNA in situ) PMID:14681479
- Atp6ap1: (TS22, RNA in situ) PMID:14681479
- Acvr1: (TS20, RNA in situ) PMID:7577669
- Tlx1: (TS21, RNA in situ) PMID:7908826; (TS22, RNA in situ) PMID:14681479; 2 more
- Polr2e: (TS22, RNA in situ) PMID:14681479
- Bckdhb (branched chain ketoacid dehydrogenase E1, beta polypeptide): (TS22, RNA in situ) PMID:14681479
- Drg1: (TS22, RNA in situ) PMID:14681479
- Pdgfrb: (TS23, immunohistochemistry) PMID:1324805; (TS21, immunohistochemistry) PMID:1324805
- Atp6v1g1: (TS22, RNA in situ) PMID:14681479
- Mfng: (TS22, RNA in situ) PMID:14681479
- Chd7 (chromodomain helicase DNA binding protein 7): (TS27, RNA in situ) PMID:30277262
- Pip5k1a: (TS22, RNA in situ) PMID:14681479
- Isl1: (TS21, immunohistochemistry) PMID:9102308; (TS22, RNA in situ) PMID:14681479; 3 more
- Cask: (TS22, RNA in situ) PMID:14681479
- Gpt: (TS22, RNA in situ) PMID:14681479
- Sem1: (TS22, RNA in situ) PMID:14681479
- Atp1a2: (TS22, RNA in situ) PMID:14681479
- Mid2: (TS22, RNA in situ) PMID:14681479
- Arid1b: (TS22, RNA in situ) PMID:14681479
- Med1: (TS25, RNA in situ) PMID:12270043; (TS26, RNA in situ) PMID:12270043; 2 more
- Adcy2: (TS22, RNA in situ) PMID:14681479; (TS28, RNA in situ) PMID:16615126
- Guk1: (TS22, RNA in situ) PMID:14681479
- Cyp51: (TS22, RNA in situ) PMID:14681479
- Pax7: (TS22, RNA in situ) PMID:14681479; (TS22, RNA in situ) PMID:17953485
- Ngfr: (TS22, RNA in situ) PMID:14681479; (TS27, RNA in situ) PMID:14643685; 1 more
- Zfp788: (TS22, RNA in situ) PMID:14681479
- Tcf7l1: (TS22, RNA in situ) PMID:14681479
- Rcan1: (TS22, RNA in situ) PMID:14681479
- Ccm2: (TS28, RNA in situ) PMID:16455310
- Galnt18: (TS22, RNA in situ) PMID:14681479
- Bco1: (TS22, RNA in situ) PMID:14681479
- Sod3: (TS22, RNA in situ) PMID:14681479
- Kirrel2: (TS20, RNA in situ) PMID:22205279
- Dnajb9: (TS22, RNA in situ) PMID:14681479
- Efna2: (TS22, RNA in situ) PMID:14681479
- Hmgcs2: (TS22, RNA in situ) PMID:14681479
- Cd81 (CD81 antigen): (TS22, RNA in situ) PMID:14681479
- Kcnn4: (TS22, RNA in situ) PMID:14681479
- Adcy5: (TS22, RNA in situ) PMID:14681479; (TS28, RNA in situ) PMID:16615126
- Nrtn: (TS22, RNA in situ) PMID:14681479
- Inmt: (TS22, RNA in situ) PMID:14681479
- Srebf1: (TS22, RNA in situ) PMID:14681479
- Slc25a27: (TS23, RNA in situ) PMID:21267068
- Lmf1: (TS26, RT-PCR) PMID:25302068; (TS23, RT-PCR) PMID:25302068
- Plxna3: (TS22, RNA in situ) PMID:14681479
- Ggt7: (TS22, RNA in situ) PMID:14681479
- Alg2: (TS22, RNA in situ) PMID:14681479
- Epha3: (TS22, RNA in situ) PMID:14681479
- Gabpa (GA repeat binding protein, alpha): (TS22, RNA in situ) PMID:14681479
- Tyro3: (TS23, RNA in situ) PMID:21267068
- Ttc3 (tetratricopeptide repeat domain 3): (TS22, RNA in situ) PMID:14681479
